Transcription factor: ZNF451 (zinc finger protein 451)
Species: Homo sapiens
Database: ChEA3 tissue library, all tissues
Content: genes co-expressed with the factor in samples of this tissue

Co-expressed genes (300):
TOR1AIP2, THUMPD1, TIGD1, LIN7C, N4BP2L2, HAPSTR1, RO60, MMS22L, TMEM33, PTBP2, TBL1XR1, RPAP2, ZNF207, MDM4, ARID2, TULP4, LCLAT1, ALG10B, ZBTB37, ZNF121, INO80D, DPYSL2, CSNK1A1, RP11-646I6.3, PPP1CB,
TRA2B, LCOR, ETNK1, WNK3, TRA2A, ZNF621, INTU, ANKRD36, SUGT1, ZNF644, SRSF6, AGO3, PPP6R3, REV3L, MBD5, KIAA1586, MAPK1IP1L, MARCHF6, ZNF43, RP4-635E18.9, ANKRD10, PTEN, CLN5, PAFAH1B2, ASB3,
RGPD5, PCNX4, KLHL28, RIF1, SHPRH, TLK1, PAXBP1, GAN, ATAD2B, BIRC6, ZNF460, POU5F2, PGBD2, ZNF264, FAM171B, SMAD2, BLOC1S6, SRSF10, ZNF286A, SLC30A7, EPM2AIP1, CFAP69, TCF23, FRK, SMG1,
CACUL1, MRPL42, TMEM209, USP33, DDHD1, ZNF519, ZNF286B, SRSF3, PDS5B, OLA1P3, TMEM41B, NUP155, NAPG, SAR1A, USF3, STRN3, XRCC2, ZNF570, C6orf62, DCUN1D1, ZNF92, MGA, ASPA, ZNF483, UBA6,
ZNF124, SPATA6L, HTN1, NXNL2, ZNF714, ZNF224, LDHAL6CP, EIF4E, GDAP2, RAB21, TRAPPC2, PDE6A, BAG4, FSIP2, SOX5, RGPD6, FAM241A, RP11-453N18.1, CEP350, AP002962.1, SP3, ZNF431, PHIP, RAP2C, NAA15,
NF1, ZDBF2, N4BP2, EXOSC6, RAB33B, WRN, SENP5, TSPYL1, FGF13, LRIG2, MORF4L1, KANSL1, MIPOL1, LHFPL5, CPEB4, SBNO1, CPLANE1, UGGT2, CFAP97D1, ATRX, SREK1, RBM28, RP11-455G16.1, PPP2R5C, AEBP2,
KIAA1328, GEN1, ZNF37A, SLC39A9, ZNF557, ADNP, RICTOR, CHD1, RP11-124L9.1, HELB, ZNF292, GNAI3, TEX9, PSMD10P1, CCDC90B, DNAJC16, DNAJC24, KCNV1, ZNF675, PPP1R12A, NOPCHAP1, ESCO1, GNPDA2, TMEM45A, MED17,
EPC1, FUBP1, KANSL1L, WHAMMP3, SLC22A25, RC3H1, ZNF326, HTRA4, MARCKS, USP3, CSPG4P12, ELF2, THAP6, CBX5, AKR1B15, LSM12, FAM117B, PGM3, CNOT9, CARF, CAPZA1, CEP95, AFG2A, ALG11, RP11-437B10.1,
GPBP1, ANGEL2, DNAJB14, TEX35, HNRNPH1, ZNF814, CASP2, CCNT2, ZFX, XRRA1, TTC21B, TIA1, CCDC122, JMJD1C, NHSL1, ZNF280C, DGKE, PCDHGA8, MIER1, BRWD1, ZNF195, MPHOSPH9, CDC42BPA, MEIOC, NHLRC2,
TBCK, CENPC, PPIP5K2, C3orf49, BBIP1, DR1, FNTA, SLC44A1, ORC4, MCOLN3, RP11-307A17.2, UNC5D, TMEM212, DYNAP, CBR4, UBE2W, PCM1, EFCAB3, GPATCH2L, ZBTB8B, BMS1P1, ANKRD36BP2, LINC02898, FAM228B, CEP170,
ODF2L, SSR1, ZNF442, HSF2, KMT2A, RBBP5, TAS2R30, PHACTR2, AHI1, RP1-76C18.1, RANBP17, SFT2D2, TRIM59, RP1-217P22.2, SAMD8, SRGAP2B, AC006042.8, DCAF16, ARID1B, PPARGC1B, CCDC169, MORC4, LYRM7, WDR41, MTPAP,
SCAI, DCP2, GGNBP1, SOX11, TP53BP1, DNAJC10, FNIP1, ZEB2, ARL17B, SMARCAD1, AMER2, HERC1, ASTN2, ZNF543, PDE12, SLF2, ZNF891, MCF2L2, EFCAB5, CYB5R5, CHD9, AKAP9, TXLNA, ZNF518B, SAR1B
